PMC10103842-DataSheet4.xlsx-ONC201 GO DOWN-Transcripts Used
Homo sapiens, Enrichr library Rummagene signatures

Study: PMC10103842
Set type: gene sets mined from supplementary tables of open-access papers
Resource: https://rummagene.com/

Labelled down (781):
ATP5MF, PAM, EXOSC2, STMN1, PCOLCE, KHDC1, HASPIN, CSK, MRPL34, RAB34, LRRC20, PTMS, MBD3, PRKAR1A, NCAPH, ACTG1, SLC52A1, TCF4, ERLEC1, GMNN, DIAPH1, ATP5MC3, TRMT112, ANK3, CYB561A3,
PAG1, KLHL13, MAT2B, FGFRL1, DNM1, HSPH1, NAB2, KIF18B, ATP5MC1, PSRC1, MBOAT7, TNFRSF11A, PCDH18, MCM2, PLPP1, PML, HMCES, TMEM109, PARPBP, PTPN23, TSC22D2, CACNB3, TMEM201, EPG5, PISD,
CTDSPL, PPIL2, SDHAF2, DHCR7, PI4KA, TINAGL1, NAA38, KREMEN2, ALG1L2, NCAPG, POLE3, FLOT2, ST3GAL5, ANO7, INCENP, CASP1, SLC4A3, ULBP1, TUBGCP5, PGRMC1, RFLNB, KIF23, ITGBL1, GRWD1, SMARCD2,
COPS4, GPM6B, LDHA, CENPX, GBP3, EGFLAM, SNRPB, GNAI2, AP1M1, RRM2, BANF1, RUSC1, MEN1, ARHGAP45, MREG, TMEM135, DHX35, EFEMP1, PLSCR4, PRR5L, PPP2R1A, SNRPD1, CCNB1, SNX21, H2AX,
DNMBP, FMNL2, SRSF1, PLAUR, ITGB5, PPID, MPZL1, NETO2, NFRKB, MRPL9, KDM3A, SHROOM1, ZWINT, MASTL, SLIT2, NDUFS3, PLEKHA7, HNRNPAB, CD81, KIAA0930, PPP4R1, MAVS, TPM1, TMEM39B, SLC52A2,
TONSL, VCP, TNFAIP8, NREP, STOML1, TBCCD1, COX7A2P2, MYBPC1, PCNX3, NMT2, ESPL1, CNN3, PHF19, RGS3, TTYH3, PSEN2, SNRNP35, ANO10, SACS, CLUH, RASSF4, RNASEK, MGP, COTL1, DNMT1,
UHRF1, CPSF1, BICRA, EIF4G1, ATP2B4, CSE1L, CIP2A, PKNOX1, COX16, STEAP3, OBSL1, ATPAF2, WDR81, MED21, ISG20L2, PHLDB2, ANK1, ADGRB2, SLC35D4, CHMP6, CAV1, TLR4, MYO18A, PTMA, IL1R1,
SEMA7A, ATP6V0A1, PON2, EML4, DDR1, BCCIP, NCAPH2, MCM10, PHF6, NUDT16L1, ATP1B1, RANBP1, TLCD3A, SMTN, FANCG, SIRPA, CD320, PMF1-BGLAP, DCBLD1, F3, MED6, MBNL1, CDH6, PAQR4, EPHB6,
CYP51A1, DDX47, CELSR2, MANEAL, SSU72, EXT1, LONRF1, MTFR2, ROS1, FOXM1, CHRNA5, SSNA1, MKI67, PRC1, PTPN22, ESRRA, HPS3, CASP7, SYNPO, CALHM2, MECOM, U2AF2, CFL1, RASSF5, CHRM3,
TXNRD2, EVA1A, DIO2, ASH2L, DUT, LSS, ACACB, ARVCF, DDX46, RSU1, RPS6KA4, TPM3, AMOTL1, APH1A, CASP3, PTPRC, CD276, MXD3, DNM3, EPB41L1, ARHGAP22, GALNT1, NPTN, AURKB, ECSIT,
MCM5, CUTA, ACSL3, DCTN2, FBXW7, DNMT3B, MT-CO3, ANXA8, PUF60, PAK1, FDXR, SMPD4, PRMT7, XRCC3, ACTB, MRPL51, TCF19, FOXJ3, SLC35F2, SLC2A8, YIPF5, SNCA, SIRT6, TENM2, DOT1L,
SON, DAB2, TAOK2, SPAST, NAV1, ATP8B3, CDC123, TMED7, GABPA, TMEM14C, MICB, HMGCR, LRFN4, ADD3, PMF1, KIF20B, TECR, TRIM29, USP5, DDIAS, CRELD2, SCNN1A, RACGAP1, BCL7C, RPS10,
LRR1, MEIS1, ERC1, ERG, TSPAN3, TMEM51, RNF167, SKA3, CDK2, EIF4E2, MAGED1, ODC1, VGF, ORMDL2, FAM114A1, TMEM45A, DDX23, ULBP2, LIFR, ACOT8, WDR1, MAP4K2, TMBIM1, MRPS24, KITLG,
PHAX, H2AZ2, COMTD1, HCFC1, KNL1, AKAP12, PBX1, ST3GAL6, EIF2AK4, CYB561D2, PSMC3IP, CCSAP, KIAA1671, BDP1, CD164, HNRNPF, AOPEP, GPSM2, SLC46A1, PUSL1, SPC24, UBE2E3, ELAC2, CDC42, NUF2,
PRORP, CARD10, CXXC5, MT-CO2, RCC1, SMAD6, MSRB3, CSTF1, SYDE1, ATP5F1A, CD82, DPP3, MT-ND6, COMMD9, TEX264, SIGMAR1, GCNT1, HYAL2, ARHGAP21, CAVIN3, NSDHL, APOL1, CALM3, DMAC2, PCDH7,
RADX, SLC14A1, POLA2, EMP3, RCE1, CLSPN, FDPS, ZSCAN29, OSBPL5, MPDU1, VCL, TPST2, LACTB, UBE2T, IL17RA, CRYZ, LIG1, PNKD, DCAF6, CENPF, SHMT1, ACLY, NDUFB10, GNA12, MCAT,
NOL12, FIGNL1, ZFYVE19, NT5E, LMNB1, BRSK2, DOCK9, NKIRAS1, B4GALT2, PCDH9, POLR3H, HFE, CD151, MTCH1, CCAR2, PRKCD, AK1, TEAD2, SLF1, NEK2, BIRC5, SLC4A2, MYL6, RPTOR, NEXN,
ZDHHC3, SRRM3, MMAB, HDAC7, TMPO, CLDN12, NSUN2, SNRPD3, NRM, CLPTM1L, KHDC1L, SNX25, RIC8A, CEP78, TMEM14EP, SDF2, CADPS2, VSTM2L, LLGL2, NCLN, MYDGF, GLYR1, RECQL4, HMGB3, TMEM11,
CRAMP1, ERBB2, TM4SF1, PIF1, FANCL, ST6GALNAC6, SLC8A1, HYI, SLC9A3, RAVER1, JARID2, SMARCD1, TBX2, TMEM9B, EXO1, TRAM1L1, CD99L2, SLC35E1, LIMK2, CDH18, ACTR3B, PRPF8, GORASP1, SHROOM3, NDUFA5,
STARD4, TGFB2, RDH11, LPIN1, H2AC4, SMARCA1, ANXA8L1, INSIG1, EI24, LIN9, RDX, SYT12, MVD, MAP7D1, MAPK3, ZWILCH, PPP2R5D, RFX5, EIF4A3, BCL2L2, FASTKD2, IP6K1, OGDH, SLC39A10, TLE2,
NDFIP2, HNRNPM, PCBP4, DENND2B, EVI2A, SLC39A1, MRPS7, UBE2S, SCARA3, PHLDA3, RPRD1B, PITX2, IGBP1, PPP1R8, RABEP2, DNM2, PTGFR, CSPG4, ZC3H4, HEG1, S100A4, BAD, TFDP3, KIAA1191, NHERF2,
SRRT, ZIC1, BCKDK, TIMM21, IFNGR1, PDGFC, MELK, KDM1A, PHLDB1, PLAC8, TUBA1B, HSPG2, NRBP1, HELLS, SPAG7, RSBN1L, SLC39A3, RAB40A, AXIN2, NUP54, HMOX2, ACACA, SEPTIN9, SLC25A1, TMEM248,
PTDSS1, MICA, CCNC, ATP11C, TUBA1C, TMED7-TICAM2, MAGI3, TRIM47, GDF11, PHTF2, CHD4, GRB2, GAMT, ULBP3, STXBP4, DNAJB5, ALG1, ELOVL6, PLCB3, POFUT4, ZNF48, MCM9, CMKLR1, RAB40B, CIAO2A,
UQCR10, ZDHHC20, ARID5A, TFIP11, SPAG5, TTI2, RCC2, PLXND1, DGKI, CISD2, CEMIP2, TRAPPC1, SPATA33, ZNF207, TNFRSF12A, WDR76, FADS2, TARS2, CCDC107, PTGS1, HSBP1L1, ARHGAP17, MSMO1, GAS2L1, PITX1,
ARHGEF17, ATP13A3, TERF1, TNFRSF21, PGAM5, PEDS1, NUDT2, SELENOT, SYNGR2, MAPK8IP1, ANKEF1, PKMYT1, SCAND1, TMEM132A, SBNO2, MRPL4, LPIN3, CSTF3, PIM2, PPP4C, AURKA, FAT1, SLC2A6, RAB40AL, SEMA4F,
DDX39A, MUC1, ATG4D, TMED4, MICALL2, FAIM, RFC4, DTNA, JUND, KHSRP, LRRC45, EBP, ITGB1BP1, R3HCC1L, INF2, PIMREG, CUL2, BUB1, BIRC6, TK1, MEX3D, TRAPPC3, TOR1AIP1, STRAP, KANK2,
SLBP, RAC3, MRPL33, AMD1, ISOC2, CTNNAL1, DHX30, HMGN3, TEDC2, MVK, KLF6, SUMO2, BAZ1A, HNRNPR, FAABTP, TBX3, ELOF1, NSMCE2, DHRS7B, PRP4K, PALS1, PTPMT1, ANKRD13D, CASP8AP2, TNFRSF1B,
SREBF1, TMEM177, GBP2, KRIT1, BTBD6, TUBA4A, ACSL4, METTL13, LSP1, BCL2L12, MT-CO1, RASSF7, CPA4, CNP, CYC1, SGK1, NDC1, BAG1, RPL27, FRMD6, MYBL2, SIPA1, DNAJB12, CD9, CIC,
CASZ1, PLOD2, NONO, TMEM14DP, PLEKHM2, ZDHHC16, DAG1, BLOC1S1, ADCY3, TFDP1, SEMA3F, TMCO1, SPHK1, UNG, RBM12, ALDH18A1, CHST12, TOMM40L, TMUB1, CDA, SZRD1, LIMA1, NUP62, SUPT4H1, STARD3NL,
OPN3, LPCAT3, TMEM237, ARHGEF39, LFNG, H2AC8, GDPD5, ITM2C, PMEPA1, TMEM69, KCTD10, CALR, ARHGEF10, EMC8, TMEM14B, TMEM106C, ANLN, TGM2, TOMM6, ANXA6, FASN, PEDS1-UBE2V1, RCC1L, SNRPC, SMIM12,
GDA, SKA2, IGBP1C, RFC2, COX7A2, MAPDA, ZNF317, CDK5RAP2, SERGEF, UBAP2L, PEG10, FURIN, ATXN7L3, GBP1, NPC2, HMGCS1, THOP1, CANT1, TTK, KHDRBS1, LY6K, MRPS12, RFWD3, GBA1, CCNE2,
CBX5, APOL2, RHOC, ALKBH4, UBR3, SC5D
